Organism: Homo sapiens
Source: Probes & Drugs

Targets (6):
- ALDH1A1 (aldehyde dehydrogenase 1 family member A1): biochemical pActivity 4.65
- MAPT (microtubule associated protein tau): biochemical pActivity 4.6
- MEN1 (menin 1): biochemical pActivity 4.4
- KMT2A (lysine methyltransferase 2A): biochemical pActivity 4.4
- FFP: biochemical pActivity 4.4
- FTL (ferritin light chain): biochemical pActivity 4.4

Compound: PD062785
